Gene list: nuclear steroid receptor activity
Species: Homo sapiens
Database: Harmonizome dataset GO Molecular Function Annotations 2025
Link: http://amigo.geneontology.org/amigo/term/GO:0003707
Set type: molecular function
Association: gene-molecular function associations from curated gene annotations
Measurement: association by literature curation

Genes (18):
ABHD2, ESR1, ESR2, GPER1, NR1D1, NR2C1, NR2E1, NR3C2, NR4A3, OR51E2, PAQR7, PAQR8, PDE3A, PGR, PGRMC2, PPARA, PPARD, VDR
